# Aspartylglucosaminuria

Organism: Homo sapiens
Source: Harmonizome dataset DISEASES Text-mining Gene-Disease Association Evidence Scores 2025
Set type: disease
Association: gene-disease associations from automated text-mining of biomedical literature
Measurement: association by text-mining

OMIM mapping confirmed by DO. [SN]. (Human Disease Ontology, DOID_0050461)

Genes (111):
- AGA (aspartylglucosaminidase)
- CLN3 (CLN3 lysosomal/endosomal transmembrane protein, battenin)
- NGLY1 (N-glycanase 1)
- FUCA1 (alpha-L-fucosidase 1)
- NAGA (alpha-N-acetylgalactosaminidase)
- MANBA (mannosidase beta)
- CTNS (cystinosin, lysosomal cystine transporter)
- MAN2B1 (mannosidase alpha class 2B member 1)
- IDUA (alpha-L-iduronidase)
- ASRGL1 (asparaginase and isoaspartyl peptidase 1)
- PSAP (prosaposin)
- CTSA (cathepsin A)
- CLN5 (CLN5 lysosomal BMP synthase)
- SRP54 (signal recognition particle 54)
- SRP68 (signal recognition particle 68)
- PPT1 (palmitoyl-protein thioesterase 1)
- GLA (galactosidase alpha)
- NPC1 (NPC intracellular cholesterol transporter 1)
- SGSH (N-sulfoglucosamine sulfohydrolase)
- ACY1 (aminoacylase 1)
- CLN6 (CLN6 transmembrane ER protein)
- SRP19 (signal recognition particle 19)
- ASNSD1 (asparagine synthetase domain containing 1)
- NPC2 (NPC intracellular cholesterol transporter 2)
- SRP14 (signal recognition particle 14)
- SLC17A5 (solute carrier family 17 member 5)
- SRP9 (signal recognition particle 9)
- CTSK (cathepsin K)
- ASPG (asparaginase)
- DMGDH (dimethylglycine dehydrogenase)
- NAT9 (N-acetyltransferase 9)
- CLN8 (CLN8 transmembrane ER and ERGIC protein)
- DCTPP1 (dCTP pyrophosphatase 1)
- NAGLU (N-acetyl-alpha-glucosaminidase)
- SRP72 (signal recognition particle 72)
- LAMP1 (lysosome associated membrane protein 1)
- GLB1 (galactosidase beta 1)
- TBL2 (transducin beta like 2)
- ARSB (arylsulfatase B)
- MCOLN1 (mucolipin TRP cation channel 1)
- HGSNAT (heparan-alpha-glucosaminide N-acetyltransferase)
- GALC (galactosylceramidase)
- KCTD7 (potassium channel tetramerization domain containing 7)
- DCTD (dCMP deaminase)
- PI4K2A (phosphatidylinositol 4-kinase type 2 alpha)
- ARSA (arylsulfatase A)
- CTSD (cathepsin D)
- GNPTAB (N-acetylglucosamine-1-phosphate transferase subunits alpha and beta)
- SERPINA7 (serpin family A member 7)
- MKS1 (MKS transition zone complex subunit 1)
- PLBD2 (phospholipase B domain containing 2)
- HPS6 (HPS6 biogenesis of lysosomal organelles complex 2 subunit 3)
- BCS1L (BCS1 ubiquinol-cytochrome c reductase complex chaperone)
- SI (sucrase-isomaltase)
- TFEB (transcription factor EB)
- MGAM (maltase-glucoamylase)
- SLC35A1 (solute carrier family 35 member A1)
- GALNS (galactosamine (N-acetyl)-6-sulfatase)
- TMEM192 (transmembrane protein 192)
- IDS (iduronate 2-sulfatase)
- FUCA2 (alpha-L-fucosidase 2)
- GAMT (guanidinoacetate N-methyltransferase)
- CPS1 (carbamoyl-phosphate synthase 1)
- OAT (ornithine aminotransferase)
- NDP (norrin cystine knot growth factor NDP)
- TLL1 (tolloid like 1)
- CRADD (CARD and death domain containing adaptor protein)
- SACS (sacsin molecular chaperone)
- NALCN (sodium leak channel, non-selective)
- MAN2C1 (mannosidase alpha class 2C member 1)
- UMPS (uridine monophosphate synthetase)
- MOGS (mannosyl-oligosaccharide glucosidase)
- BLOC1S1 (biogenesis of lysosomal organelles complex 1 subunit 1)
- TENM3 (teneurin transmembrane protein 3)
- ENGASE (endo-beta-N-acetylglucosaminidase)
- GET3 (guided entry of tail-anchored proteins factor 3, ATPase)
- TPP1 (tripeptidyl peptidase 1)
- OGA (O-GlcNAcase)
- HADHA (hydroxyacyl-CoA dehydrogenase trifunctional multienzyme complex subunit alpha)
- LIPA (lipase A, lysosomal acid type)
- LAMP2 (lysosome associated membrane protein 2)
- NPB (neuropeptide B)
- DDC (dopa decarboxylase)
- SCRN2 (secernin 2)
- TASP1 (taspase 1)
- APRT (adenine phosphoribosyltransferase)
- TMEM255A (transmembrane protein 255A)
- SMPD1 (sphingomyelin phosphodiesterase 1)
- SCRN3 (secernin 3)
- POM121L12 (POM121 transmembrane nucleoporin like 12)
- BORCS6 (BLOC-1 related complex subunit 6)
- SUMF1 (sulfatase modifying factor 1)
- BBS7 (Bardet-Biedl syndrome 7)
- ADSL (adenylosuccinate lyase)
- ANKRD29 (ankyrin repeat domain 29)
- GGTLC1 (gamma-glutamyltransferase light chain 1)
- ASAH1 (N-acylsphingosine amidohydrolase 1)
- SLC7A7 (solute carrier family 7 member 7)
- CTSS (cathepsin S)
- PALLD (palladin, cytoskeletal associated protein)
- CHCHD10 (coiled-coil-helix-coiled-coil-helix domain containing 10)
- BLOC1S6 (biogenesis of lysosomal organelles complex 1 subunit 6)
- IGF2R (insulin like growth factor 2 receptor)
- MTOR (mechanistic target of rapamycin kinase)
- SRPRA (SRP receptor subunit alpha)
- NEK1 (NIMA related kinase 1)
- SERPINB7 (serpin family B member 7)
- UPF1 (UPF1 RNA helicase and ATPase)
- ADH4 (alcohol dehydrogenase 4 (class II), pi polypeptide)
- PRODH (proline dehydrogenase 1)
- NEU1 (neuraminidase 1)
